Organism: Homo sapiens
Source: DisGeNET, all sources
Class: Congenital Abnormality

Score 0.1 to 0.3 (9):
LRP5, ATIC, RPE65, CEP290, RD3, SARDH, XRCC4, LRAT, NSMCE2

Score below 0.1, mostly text-mined (7):
- GUCY2D (guanylate cyclase 2D, retinal)
- NDP (norrin cystine knot growth factor NDP)
- IMPDH1 (inosine monophosphate dehydrogenase 1)
- MECP2 (methyl-CpG binding protein 2)
- FZD4 (frizzled class receptor 4)
- TSPAN12 (tetraspanin 12)
- RPGRIP1 (RPGR interacting protein 1)

Disease: Congenital blindness
UMLS: C0005754
